Effector T(Teff) cell, Pancreatic islet
Mus musculus, CellMarker 2.0

Cell Ontology: CL:0000911
Papers: Cytocidal Macrophagein symbiosis with CD4 and CD8 T cell cause acute diabetes following checkpoint blockade of PD-1 in NOD mice. Proceedings of the National Academy of Sciences of the United States of America 2020 (PMID 33229539)
Tissue: Pancreatic islet
Condition: normal

Marker genes (2):
- Ccl5 (C-C motif chemokine ligand 5): experiment (PMID 33229539)
- Ifng (interferon gamma): experiment (PMID 33229539)
